Organism: Rattus norvegicus
Source: Alliance of Genome Resources disease annotations
Evidence codes: IEA electronic annotation

Associated genes (15):
- Lepr (leptin receptor): marker via orthology, IEA based on LEPR (Hsa)
- Esr2 (estrogen receptor 2): implicated via orthology, IEA based on ESR2 (Hsa)
- Lum (lumican): marker via orthology, IEA based on LUM (Hsa)
- Pecam1 (platelet and endothelial cell adhesion molecule 1): marker via orthology, IEA based on PECAM1 (Hsa)
- Esr1 (estrogen receptor 1): implicated via orthology, IEA based on ESR1 (Hsa)
- Vim (vimentin): marker via orthology, IEA based on VIM (Hsa)
- Hfe (homeostatic iron regulator): implicated via orthology, IEA based on HFE (Hsa)
- Mmp1b (matrix metallopeptidase 1b (interstitial collagenase)): implicated via orthology, IEA based on MMP1 (Hsa)
- Mbl2 (mannose binding lectin 2): marker via orthology, IEA based on MBL2 (Hsa)
- Mmp1 (matrix metallopeptidase 1): implicated via orthology, IEA based on MMP1 (Hsa)
- Dll4 (delta like canonical Notch ligand 4): marker via orthology, IEA based on DLL4 (Hsa)
- Hey2 (hes-related family bHLH transcription factor with YRPW motif 2): marker via orthology, IEA based on HEY2 (Hsa)
- Mir21 (microRNA 21): marker via orthology, IEA based on MIR21 (Hsa)
- Mmp9 (matrix metallopeptidase 9): implicated via orthology, IEA based on MMP9 (Hsa)
- Efnb2 (ephrin B2): marker via orthology, IEA based on EFNB2 (Hsa)

Further genes annotated to more specific terms (9):
Casp9 Il1a Fas Hspd1 Pdcd10 Hsp90aa1 Il1b Hmox1 Hif1a

Disease: varicose veins
A vein disease that is characterized by swollen, twisted veins visible just under the surface of the skin.
Identifier: DOID:799
Synonyms: varices; varicose disease; varicose vein; varix; venous ectasia; venous varices
Parent terms: is a vein disease
Child terms with annotated genes: pelvic varices (9)
